# deoxynucleoside kinase activity

Organism: Dictyostelium discoideum
Source: Gene Ontology annotations
Aspect: molecular function
Evidence codes: IBA biological aspect of ancestor; IEA electronic annotation

Catalysis of the reaction: ATP + 2'-deoxynucleoside = ADP + 2'-deoxynucleoside 5'-phosphate.

Genes annotated directly (2):
- dak (deoxyadenosine kinase): enables, IBA
- dgk (deoxyguanosine kinase): enables, IEA

Further genes annotated to more specific terms (1):
thyB

Identifier: GO:0019136
Parent terms: is a nucleobase-containing compound kinase activity
Child terms with annotated genes: deoxyadenosine kinase activity (1); deoxyguanosine kinase activity (1); thymidine kinase activity (1)
